# cataract 14 multiple types

Organism: Xenopus laevis
Source: Alliance of Genome Resources disease annotations
Evidence codes: IEA electronic annotation

A cataract that has material basis in heterozygous mutation in the gene encoding gap junction protein alpha-3 (GJA3) on chromosome 13q12.

Associated genes (2):
- gja3.L (gap junction protein alpha 3 L homeolog): implicated via orthology, IEA based on GJA3 (Hsa)
- gja3.S (gap junction protein alpha 3 S homeolog): implicated via orthology, IEA based on GJA3 (Hsa)

Identifier: DOID:0110253
Synonyms: CAE3; CTRCT14; GJA3-RELATED DISORDER
Parent terms: is a autosomal dominant disease; is a cataract
